# PMC4664252 F9

Organism: Homo sapiens
Source: Enrichr library PFOCR Pathways 2023
Set type: genes read from a pathway figure of a published paper
Resource: https://pfocr.wikipathways.org/

Genes (20):
IFI213 IFI16 IFI214 CCL5 CXCL2 CCL12 CCL2 CCL4 IFI208 CCL3 IFI207 IFI211 IFI205 CXCL1 IFI203-PS IFI209 IFI204 IFI203 IFI206 MNDAL

Study: PMC4664252
